# Jc Virus Infection

Organism: Homo sapiens
Source: Harmonizome dataset DisGeNET Gene-Disease Associations
Set type: disease
Association: gene-disease associations curated from genetic association studies
Measurement: genetic association by data aggregation from genome-wide association and other genetic association studies

Genes (17):
ATM CD274 DDX1 EGR1 HLA-A HTR2A IKBKG MAD1L1 MAPK3 MLH1 MXD1 NFATC3 NFIX NGLY1 PML RAD51 TP53

Link: https://www.disgenet.org/browser/0/1/0/C0857836
